GO term: pICln-Sm protein complex
Species: Danio rerio
Database: Gene Ontology annotations
Description: A protein complex that contains pICln (CLNS1A) and several Sm proteins, including SmD1, SmD2, SmE, SmF, and SmG.
Identifier: GO:0034715
Synonyms: 6S pICln complex
Parent terms: is a Sm-like protein family complex; part of cytoplasm
Aspect: cellular component
Evidence codes: IBA biological aspect of ancestor; ISS sequence or structural similarity

Genes annotated directly (1):
- snrpe (small nuclear ribonucleoprotein polypeptide E): part of, ISS; IBA
